Organism: Mus musculus
Source: TFLink, small- and large-scale evidence

Targets (1):
Mef2c

Transcription factor: Foxj3 (forkhead box J3)
